Organism: Homo sapiens
Source: Probes & Drugs

Targets (12):
- ALDH1A1 (aldehyde dehydrogenase 1 family member A1): biochemical pActivity 4.85
- CASP1 (caspase 1): biochemical pActivity 5.0
- CASP7 (caspase 7): biochemical pActivity 4.9
- ERAP1 (endoplasmic reticulum aminopeptidase 1): biochemical pActivity 5.27
- GAA (alpha glucosidase): biochemical pActivity 4.47
- GLA (galactosidase alpha): biochemical pActivity 4.45
- HPGD (15-hydroxyprostaglandin dehydrogenase): biochemical pActivity 4.85
- HSD17B10 (hydroxysteroid 17-beta dehydrogenase 10): biochemical pActivity 5.3
- HTT (huntingtin): biochemical pActivity 5.5
- IMPA1 (inositol monophosphatase 1): biochemical pActivity 5.22
- KDM4E (lysine demethylase 4E): biochemical pActivity 5.6
- SMN1 (survival of motor neuron 1, telomeric): biochemical pActivity 4.95

Compound: PD228276
